late endosome membrane
Xenopus laevis, Gene Ontology annotations

The lipid bilayer surrounding a late endosome.

Identifier: GO:0031902
Parent terms: is a endosome membrane; part of late endosome
Child terms with annotated genes: multivesicular body membrane (8); cytoplasmic side of late endosome membrane (1)
Aspect: cellular component
Evidence codes: IEA electronic annotation; ISS sequence or structural similarity

Genes annotated directly (4):
- abhd6.S (abhydrolase domain containing 6 S homeolog): located in, ISS; IEA
- abhd6.L (abhydrolase domain containing 6 L homeolog): located in, ISS; IEA
- lamtor1.S (late endosomal/lysosomal adaptor, MAPK and MTOR activator 1 S homeolog): located in, IEA; ISS
- pld3.L (phospholipase D family member 3 L homeolog): located in, ISS; IEA

Genes annotated directly: located in, IEA (104):
abca5.L, abcb6.L, ap5m1.L, arl10b.L, arl8b.L, arl8b.S, atg9a.L, atg9a.S, atp13a2.L, cd63.L, cd63.S, cdip1.L, chmp1b.S, chmp2a.L, chmp2b.L, chmp2b.S, chmp3.S, chmp4b.L, chmp4b.S, chmp4c.L, chmp4c.S, chmp6.L, chmp6.S, clcn3.L, clcn3.S,
clcn6.L, kcnk6.L, kcnk6.S, lamp1.L, lamp1.S, lamtor2.L, lamtor2.S, lamtor3.L, lamtor3l.L, laptm4b.L, laptm4b.S, litaf.L, litaf.S, litafd.L, litafd.S, mapkap1.L, mapkap1.S, mtmr4.L, mvb12a.L, mvb12b.L, mvb12b.S, nsg1.L, nsg1.S, ntrk1.L, osbpl11.L,
osbpl11.S, pikfyve.L, pip4p1.L, pip4p1.S, pip4p2.L, pip4p2.S, pld1.L, pld1.S, pld3.S, rab7a.L, rab7a.S, rnf13.L, rnf13.S, slc11a1.L, slc11a2.L, slc30a3.L, slc30a4.L, slc30a4.S, slc31a1.L, slc31a1.S, slc31a2.S, slc38a9.L, slc38a9.S, slc39a14.L, slc39a14.S,
snx16.L, snx16.S, stard3.L, stard3.S, stard3nl.L, tmem106b.L, tmem106b.S, tmem59.L, tmem59.S, tpcn2.L, tspan15.L, tspan15.S, vamp7.L, vamp7.S, vopp1.L, vopp1.S, vps16.S, vps18.S, vps33a.L, vps33a.S, vps33b.L, vps37a.L, vps37a.S, vps37b.L, vps37b.S,
vps41.S, vps4a.L, vps4b.L, vps4b.S

Further genes annotated to more specific terms (2):
hgs.L, sorl1.L
